DIBENZ[A,H]ANTHRACENE
Homo sapiens, Probes & Drugs

Targets (6):
- ALDH1A1 (aldehyde dehydrogenase 1 family member A1): biochemical pActivity 4.42
- CYP1B1 (cytochrome P450 family 1 subfamily B member 1): biochemical pActivity 8.05
- HIF1A (hypoxia inducible factor 1 subunit alpha): biochemical pActivity 4.35
- HSD17B10 (hydroxysteroid 17-beta dehydrogenase 10): biochemical pActivity 4.4
- IMPA1 (inositol monophosphatase 1): biochemical pActivity 4.9
- LEF: biochemical pActivity 4.6
